Disease: pupil disease
Species: Homo sapiens
Database: Rat Genome Database disease ontology annotations
Description: Conditions which affect the structure or function of the pupil of the eye, including disorders of innervation to the pupillary constrictor or dilator muscles, and disorders of pupillary reflexes.
Identifier: DOID:238
Synonyms: Afferent Pupillary Defect; afferent pupillary defects; Deformed Pupil; deformed pupils; Efferent Pupillary Defect; efferent pupillary defects
Parent terms: is a eye disease; is a Neurologic Manifestations
Child terms with annotated genes: Pierson syndrome (3); ectopia lentis with ectopia of pupil (1); abnormal pupillary function (2); Miosis (6); Anisocoria (7); Mydriasis (5); Congenital Corneal Opacities, Cornea Guttata, and Corectopia (1)
Evidence codes: IAGP association of genotype and phenotype

Genes annotated directly (1):
- ARID1B (AT-rich interaction domain 1B): IAGP from ClinVar PMID:17576681

Further genes annotated to more specific terms (24):
- ACTA2 (actin alpha 2, smooth muscle)
- ACTA2-AS1 (ACTA2 antisense RNA 1)
- ADAMTSL4 (ADAMTS like 4)
- ADCYAP1 (adenylate cyclase activating polypeptide 1)
- ADNP (activity dependent neuroprotector homeobox)
- CHRNA3 (cholinergic receptor nicotinic alpha 3 subunit)
- DICER1 (dicer 1, ribonuclease III)
- EP300 (EP300 lysine acetyltransferase)
- GABRG2 (gamma-aminobutyric acid type A receptor subunit gamma2)
- GATAD2B (GATA zinc finger domain containing 2B)
- GNB2 (G protein subunit beta 2)
- ITPR1 (inositol 1,4,5-trisphosphate receptor type 1)
- LAMB2 (laminin subunit beta 2)
- MYH11 (myosin heavy chain 11)
- NGLY1 (N-glycanase 1)
- ORAI1 (ORAI calcium release-activated calcium modulator 1)
- PTPN11 (protein tyrosine phosphatase non-receptor type 11)
- SLC17A5 (solute carrier family 17 member 5)
- SPTBN4 (spectrin beta, non-erythrocytic 4)
- STIM1 (stromal interaction molecule 1)
- TICAM1 (TIR domain containing adaptor molecule 1)
- TNS2 (tensin 2)
- TTN (titin)
- ZFHX4 (zinc finger homeobox 4)
